# autosome

Organism: Homo sapiens
Source: Gene Ontology annotations
Aspect: cellular component
Evidence codes: IDA direct assay; IEA electronic annotation

Any chromosome other than a sex chromosome.

Genes annotated directly (4):
- MAEL (maelstrom spermatogenic transposon silencer): located in, IEA
- SIN3B (SIN3 transcription regulator family member B): located in, IEA
- FIRRE (firre intergenic repeating RNA element): located in, IDA PMID:24463464
- SYCP1 (synaptonemal complex protein 1): located in, IEA

Identifier: GO:0030849
Parent terms: is a chromosome
